# membrane depolarization during Purkinje myocyte cell action potential

Organism: Mus musculus
Source: Gene Ontology annotations
Aspect: biological process
Evidence codes: IEA electronic annotation; ISO sequence orthology

The process in which Purkinje myocyte membrane potential changes in the depolarizing direction from the negative resting potential towards the positive membrane potential that will be the peak of the action potential.

Genes annotated directly (3):
- Trpm4 (transient receptor potential cation channel, subfamily M, member 4): involved in, IEA; ISO
- Scn1b (sodium channel, voltage-gated, type I, beta): involved in, IEA; ISO
- Scn5a (sodium channel, voltage-gated, type V, alpha): involved in, IEA; ISO

Identifier: GO:0086047
Parent terms: is a membrane depolarization during cardiac muscle cell action potential; part of Purkinje myocyte action potential
